Organism: Homo sapiens
Source: KEA3, STRING.bind library
Content: physical partners from STRING

Interacting proteins (126):
- A1BG-AS1 (A1BG antisense RNA 1)
- ABCC8 (ATP binding cassette subfamily C member 8)
- AKT1S1 (AKT1 substrate 1)
- ARF1 (ARF GTPase 1)
- ARF3 (ARF GTPase 3)
- ARF4 (ARF GTPase 4)
- ARF5 (ARF GTPase 5)
- ARL17A (ARF like GTPase 17A)
- ARL17B (ARF like GTPase 17B)
- ATG14 (autophagy related 14)
- ATM (ATM serine/threonine kinase)
- BARD1 (BRCA1 associated RING domain 1)
- BECN1 (beclin 1)
- DMAP1 (DNA methyltransferase 1 associated protein 1)
- DNAJC6 (DnaJ heat shock protein family (Hsp40) member C6)
- EGFR (epidermal growth factor receptor)
- ERBB2 (erb-b2 receptor tyrosine kinase 2)
- ERBB3 (erb-b2 receptor tyrosine kinase 3)
- ERBB4 (erb-b2 receptor tyrosine kinase 4)
- ETF1 (eukaryotic translation termination factor 1)
- FANCM (FA complementation group M)
- GAK (cyclin G associated kinase)
- GRAP (GRB2 related adaptor protein)
- GRAP2 (GRB2 related adaptor protein 2)
- GRAPL (GRB2 related adaptor protein like)
- GRB2 (growth factor receptor bound protein 2)
- IGBP1 (immunoglobulin binding protein 1)
- INPP4A (inositol polyphosphate-4-phosphatase type I A)
- INPP4B (inositol polyphosphate-4-phosphatase type II B)
- INPP5B (inositol polyphosphate-5-phosphatase B)
- INPP5D (inositol polyphosphate-5-phosphatase D)
- INPP5E (inositol polyphosphate-5-phosphatase E)
- INPP5F (inositol polyphosphate-5-phosphatase F)
- INPPL1 (inositol polyphosphate phosphatase like 1)
- ITSN1 (intersectin 1)
- ITSN2 (intersectin 2)
- LONRF2 (LON peptidase N-terminal domain and ring finger 2)
- MAPKAP1 (MAPK associated protein 1)
- MCF2 (MCF.2 cell line derived transforming sequence)
- MEAF6 (MYST/Esa1 associated factor 6)
- MLST8 (MTOR associated protein MLST8)
- MRGBP (MRG domain binding protein)
- MTM1 (myotubularin 1)
- MTMR1 (myotubularin related protein 1)
- MTMR14 (myotubularin related protein 14)
- MTMR2 (myotubularin related protein 2)
- MTMR3 (myotubularin related protein 3)
- MTMR4 (myotubularin related protein 4)
- MTMR6 (myotubularin related protein 6)
- MTMR7 (myotubularin related protein 7)
- MTMR8 (myotubularin related protein 8)
- NRBF2 (nuclear receptor binding factor 2)
- OCRL (OCRL inositol polyphosphate-5-phosphatase)
- PDPK1 (3-phosphoinositide dependent protein kinase 1)
- PI4K2A (phosphatidylinositol 4-kinase type 2 alpha)
- PI4K2B (phosphatidylinositol 4-kinase type 2 beta)
- PI4KA (phosphatidylinositol 4-kinase alpha)
- PI4KB (phosphatidylinositol 4-kinase beta)
- PIK3C2A (phosphatidylinositol-4-phosphate 3-kinase catalytic subunit type 2 alpha)
- PIK3C2G (phosphatidylinositol-4-phosphate 3-kinase catalytic subunit type 2 gamma)
- PIK3C3 (phosphatidylinositol 3-kinase catalytic subunit type 3)
- PIK3CA (phosphatidylinositol-4,5-bisphosphate 3-kinase catalytic subunit alpha)
- PIK3CB (phosphatidylinositol-4,5-bisphosphate 3-kinase catalytic subunit beta)
- PIK3CD (phosphatidylinositol-4,5-bisphosphate 3-kinase catalytic subunit delta)
- PIK3CG (phosphatidylinositol-4,5-bisphosphate 3-kinase catalytic subunit gamma)
- PIK3R1 (phosphoinositide-3-kinase regulatory subunit 1)
- PIK3R2 (phosphoinositide-3-kinase regulatory subunit 2)
- PIK3R3 (phosphoinositide-3-kinase regulatory subunit 3)
- PIK3R4 (phosphoinositide-3-kinase regulatory subunit 4)
- PIK3R5 (phosphoinositide-3-kinase regulatory subunit 5)
- PIK3R6 (phosphoinositide-3-kinase regulatory subunit 6)
- PIP4K2A (phosphatidylinositol-5-phosphate 4-kinase type 2 alpha)
- PIP4K2B (phosphatidylinositol-5-phosphate 4-kinase type 2 beta)
- PIP4K2C (phosphatidylinositol-5-phosphate 4-kinase type 2 gamma)
- PIP5K1A (phosphatidylinositol-4-phosphate 5-kinase type 1 alpha)
- PIP5K1B (phosphatidylinositol-4-phosphate 5-kinase type 1 beta)
- PIP5K1C (phosphatidylinositol-4-phosphate 5-kinase type 1 gamma)
- PIP5KL1 (phosphatidylinositol-4-phosphate 5-kinase like 1)
- PLCB1 (phospholipase C beta 1)
- PLCB2 (phospholipase C beta 2)
- PLCB3 (phospholipase C beta 3)
- PLCB4 (phospholipase C beta 4)
- PLCD1 (phospholipase C delta 1)
- PLCD3 (phospholipase C delta 3)
- PLCD4 (phospholipase C delta 4)
- PLCE1 (phospholipase C epsilon 1)
- PLCG1 (phospholipase C gamma 1)
- PLCG2 (phospholipase C gamma 2)
- PLCH1 (phospholipase C eta 1)
- PLCH2 (phospholipase C eta 2)
- PLCL1 (phospholipase C like 1 (inactive))
- PLCL2 (phospholipase C like 2)
- PLCZ1 (phospholipase C zeta 1)
- PTEN (phosphatase and tensin homolog)
- RAD1 (RAD1 checkpoint DNA exonuclease)
- RAD50 (RAD50 double strand break repair protein)
- REPS2 (RALBP1 associated Eps domain containing 2)
- RICTOR (RPTOR independent companion of MTOR complex 2)
- RIPK4 (receptor interacting serine/threonine kinase 4)
- RNASEL (ribonuclease L)
- RPTOR (regulatory associated protein of MTOR complex 1)
- SACM1L (SAC1 like phosphatidylinositide phosphatase)
- SBF2 (SET binding factor 2)
- SLF1 (SMC5/6 complex localization factor 1)
- SRPRB (SRP receptor subunit beta)
- SUPT20H (SPT20 homolog, SAGA complex component)
- SUPT3H (SPT3 homolog, SAGA and STAGA complex component)
- SYNJ1 (synaptojanin 1)
- SYNJ2 (synaptojanin 2)
- SYT6 (synaptotagmin 6)
- TADA3 (transcriptional adaptor 3)
- TAF10 (TATA-box binding protein associated factor 10)
- TAF12 (TATA-box binding protein associated factor 12)
- TBC1D9B (TBC1 domain family member 9B)
- TELO2 (telomere maintenance 2)
- TNS1 (tensin 1)
- TNS2 (tensin 2)
- TNS3 (tensin 3)
- TPTE (transmembrane phosphatase with tensin homology)
- TPTE2 (transmembrane phosphoinositide 3-phosphatase and tensin homolog 2)
- TTI1 (TELO2 interacting protein 1)
- VAC14 (VAC14 component of PIKFYVE complex)
- WDR38 (WD repeat domain 38)
- WRN (WRN RecQ like helicase)
- XRCC5 (X-ray repair cross complementing 5)
- XRCC6 (X-ray repair cross complementing 6)

Kinase: PIK3C2B (phosphatidylinositol-4-phosphate 3-kinase catalytic subunit type 2 beta)
